adenosquamous lung carcinoma
Drosophila melanogaster, Alliance of Genome Resources disease annotations

An adenosquamous carcinoma located in lung that derives from lung tissue composed of at least 10% by volume each of squamous cell carcinoma (SqCC) and adenocarcinoma (AdC) cells.

Identifier: DOID:4829
Parent terms: is a lung cancer; is a adenosquamous carcinoma
Evidence codes: IEA electronic annotation

Associated genes (1):
- Egfr (Epidermal growth factor receptor): implicated via orthology, IEA based on ERBB2 (Hsa)
